Organism: Rattus norvegicus
Source: Gene Ontology annotations
Aspect: molecular function
Evidence codes: ISO sequence orthology

Genes annotated directly (1):
- Steap3 (STEAP3 metalloreductase): enables, ISO

Further genes annotated to more specific terms (2):
- Steap2 (STEAP2 metalloreductase)
- Steap4 (STEAP4 metalloreductase)

GO term: ferric-chelate reductase activity
Catalysis of the reaction: 2 Fe3+-chelate + electron donor = 2 Fe2+-chelate + electron acceptor.
Identifier: GO:0000293
Synonyms: ferric chelate reductase activity; iron chelate reductase activity
Parent terms: is a ferric iron reductase activity
Child terms with annotated genes: ferric-chelate reductase (NADPH) activity (3)
